PMC10322841-41598 2023 38117 MOESM7 ESM.pdf-9-FOXF1 FOXF1
Homo sapiens, Enrichr library Rummagene transcription factors

Study: PMC10322841
Set type: gene sets mined from supplementary tables of open-access papers
Resource: https://rummagene.com/

Genes (45):
- FOXK2 (forkhead box K2)
- FOXM1 (forkhead box M1)
- FOXRED1 (FAD dependent oxidoreductase domain containing 1)
- FRMD5 (FERM domain containing 5)
- FXYD1 (FXYD domain containing ion transport regulator 1)
- FXYD6 (FXYD domain containing ion transport regulator 6)
- FXYD6P3 (FXYD domain containing ion transport regulator 6 pseudogene 3)
- G2E3 (G2/M-phase specific E3 ubiquitin protein ligase)
- GABPB1 (GA binding protein transcription factor subunit beta 1)
- GAPDH (glyceraldehyde-3-phosphate dehydrogenase)
- GAR1 (GAR1 ribonucleoprotein)
- GART (phosphoribosylglycinamide formyltransferase, phosphoribosylglycinamide synthetase, phosphoribosylaminoimidazole synthetase)
- GATC (glutamyl-tRNA amidotransferase subunit C)
- GDF10 (growth differentiation factor 10)
- GEMIN6 (gem nuclear organelle associated protein 6)
- GEN1 (GEN1 structure-specific endonuclease)
- GFM1 (G elongation factor mitochondrial 1)
- GGA2 (golgi associated, gamma adaptin ear containing, ARF binding protein 2)
- GGCT (gamma-glutamylcyclotransferase)
- GGH (gamma-glutamyl hydrolase)
- GINS1 (GINS complex subunit 1)
- GINS2 (GINS complex subunit 2)
- GINS4 (GINS complex subunit 4)
- GJC2 (gap junction protein gamma 2)
- GKN2 (gastrokine 2)
- GLRX3 (glutaredoxin 3)
- GMCL1 (germ cell-less 1, spermatogenesis associated)
- GMCL2 (germ cell-less 2, spermatogenesis associated)
- GMNN (geminin DNA replication inhibitor)
- GMPS (guanosine monophosphate synthase)
- GNL2 (G protein nucleolar 2)
- GNL3 (G protein nucleolar 3)
- GOLT1B (golgi transport 1B)
- GORASP2 (golgi reassembly stacking protein 2)
- GPD1 (glycerol-3-phosphate dehydrogenase 1)
- GPIHBP1 (glycosylphosphatidylinositol anchored high density lipoprotein binding protein 1)
- GPM6A (glycoprotein M6A)
- GPN1 (GPN-loop GTPase 1)
- GPR146 (G protein-coupled receptor 146)
- GPR162 (G protein-coupled receptor 162)
- GPR19 (G protein-coupled receptor 19)
- HASPIN (histone H3 associated protein kinase)
- MRM2 (mitochondrial rRNA methyltransferase 2)
- SLC52A1 (solute carrier family 52 member 1)
- SLC52A2 (solute carrier family 52 member 2)
